# Gamma delta(γδ) T cell, Cerebrospinal fluid

Organism: Homo sapiens
Source: CellMarker 2.0
Tissue: Cerebrospinal fluid
Condition: normal

Marker genes (1):
- TRDC (T cell receptor delta constant): experiment (PMID 34504491)

Cell Ontology: CL:0000798
Papers: The Role of Hemoglobin Subunit Delta in the Immunopathy of Multiple Sclerosis: Mitochondria Matters. Frontiers in immunology 2021 (PMID 34504491)
